Set: PIP2(18:0/18:1(11Z))
Species: Homo sapiens
Database: Harmonizome dataset HMDB Metabolites of Enzymes
Link: http://www.hmdb.ca/metabolites/HMDB10062
Set type: metabolite
Association: protein-metabolite associations by manual literature curation
Measurement: association by literature curation

Genes (80):
- CAVIN2 (caveolae associated protein 2)
- PLCB4 (phospholipase C beta 4)
- ATP8B1 (ATPase phospholipid transporting 8B1)
- ATP11C (ATPase phospholipid transporting 11C (ATP11C blood group))
- PIGT (phosphatidylinositol glycan anchor biosynthesis class T)
- PITPNC1 (phosphatidylinositol transfer protein cytoplasmic 1)
- PLSCR5 (phospholipid scramblase family member 5)
- PIGX (phosphatidylinositol glycan anchor biosynthesis class X)
- PLCH1 (phospholipase C eta 1)
- ATP9A (ATPase phospholipid transporting 9A)
- PLCB2 (phospholipase C beta 2)
- PIGM (phosphatidylinositol glycan anchor biosynthesis class M)
- PITPNB (phosphatidylinositol transfer protein beta)
- PIGB (phosphatidylinositol glycan anchor biosynthesis class B)
- PIP4P2 (phosphatidylinositol-4,5-bisphosphate 4-phosphatase 2)
- PLSCR1 (phospholipid scramblase 1)
- ASAP1 (ArfGAP with SH3 domain, ankyrin repeat and PH domain 1)
- ATP11A (ATPase phospholipid transporting 11A)
- PLCB1 (phospholipase C beta 1)
- PIGU (phosphatidylinositol glycan anchor biosynthesis class U)
- PIGN (phosphatidylinositol glycan anchor biosynthesis class N)
- PLCD3 (phospholipase C delta 3)
- PLCZ1 (phospholipase C zeta 1)
- PLCG1 (phospholipase C gamma 1)
- PIGL (phosphatidylinositol glycan anchor biosynthesis class L)
- INPP5D (inositol polyphosphate-5-phosphatase D)
- ATP8B2 (ATPase phospholipid transporting 8B2)
- PLSCR4 (phospholipid scramblase 4)
- PTDSS1 (phosphatidylserine synthase 1)
- PLCXD3 (phosphatidylinositol specific phospholipase C X domain containing 3)
- PIGH (phosphatidylinositol glycan anchor biosynthesis class H)
- ACAP1 (ArfGAP with coiled-coil, ankyrin repeat and PH domains 1)
- PIGA (phosphatidylinositol glycan anchor biosynthesis class A)
- TPTE2 (transmembrane phosphoinositide 3-phosphatase and tensin homolog 2)
- PLCE1 (phospholipase C epsilon 1)
- PIGG (phosphatidylinositol glycan anchor biosynthesis class G (EMM blood group))
- PTEN (phosphatase and tensin homolog)
- PLA1A (phospholipase A1 member A)
- PLSCR3 (phospholipid scramblase 3)
- PLCD1 (phospholipase C delta 1)
- INPPL1 (inositol polyphosphate phosphatase like 1)
- PIK3CD (phosphatidylinositol-4,5-bisphosphate 3-kinase catalytic subunit delta)
- ATP10B (ATPase phospholipid transporting 10B (putative))
- PIK3CA (phosphatidylinositol-4,5-bisphosphate 3-kinase catalytic subunit alpha)
- PREX1 (phosphatidylinositol-3,4,5-trisphosphate dependent Rac exchange factor 1)
- PTDSS2 (phosphatidylserine synthase 2)
- PIGV (phosphatidylinositol glycan anchor biosynthesis class V)
- PLTP (phospholipid transfer protein)
- PIK3CG (phosphatidylinositol-4,5-bisphosphate 3-kinase catalytic subunit gamma)
- ATP8B3 (ATPase phospholipid transporting 8B3)
- ATP8A1 (ATPase phospholipid transporting 8A1)
- ATP8A2 (ATPase phospholipid transporting 8A2)
- ATP8B4 (ATPase phospholipid transporting 8B4 (putative))
- PLCD4 (phospholipase C delta 4)
- PLCG2 (phospholipase C gamma 2)
- PIK3CB (phosphatidylinositol-4,5-bisphosphate 3-kinase catalytic subunit beta)
- ATP10A (ATPase phospholipid transporting 10A (putative))
- PLCXD2 (phosphatidylinositol specific phospholipase C X domain containing 2)
- PIGW (phosphatidylinositol glycan anchor biosynthesis class W)
- PIGZ (phosphatidylinositol glycan anchor biosynthesis class Z (Gwada blood group))
- PITPNM3 (PITPNM family member 3)
- PLEKHA8 (pleckstrin homology domain containing A8)
- PLCXD1 (phosphatidylinositol specific phospholipase C X domain containing 1)
- PITPNA (phosphatidylinositol transfer protein alpha)
- PLCB3 (phospholipase C beta 3)
- PIGS (phosphatidylinositol glycan anchor biosynthesis class S)
- PITPNM1 (phosphatidylinositol transfer protein membrane associated 1)
- PIGO (phosphatidylinositol glycan anchor biosynthesis class O)
- PITPNM2 (phosphatidylinositol transfer protein membrane associated 2)
- PISD (phosphatidylserine decarboxylase)
- PIGY (phosphatidylinositol glycan anchor biosynthesis class Y)
- PLCH2 (phospholipase C eta 2)
- PIP4P1 (phosphatidylinositol-4,5-bisphosphate 4-phosphatase 1)
- PIGQ (phosphatidylinositol glycan anchor biosynthesis class Q)
- ATP10D (ATPase phospholipid transporting 10D (putative))
- PIGC (phosphatidylinositol glycan anchor biosynthesis class C)
- PIK3C3 (phosphatidylinositol 3-kinase catalytic subunit type 3)
- PIGF (phosphatidylinositol glycan anchor biosynthesis class F)
- ATP11B (ATPase phospholipid transporting 11B (putative))
- PLSCR2 (phospholipid scramblase 2)
